Disease: diabetic retinopathy
Species: Rattus norvegicus
Database: Alliance of Genome Resources disease annotations
Description: Disease of the RETINA as a complication of DIABETES MELLITUS. It is characterized by the progressive microvascular complications, such as ANEURYSM, interretinal EDEMA, and intraocular PATHOLOGIC NEOVASCULARIZATION.
Identifier: DOID:8947
Synonyms: diabetic retinopathies; retinal abnormality - diabetes-related
Parent terms: is a diabetic angiopathy; is a retinal vascular disease
Child terms with annotated genes: proliferative diabetic retinopathy (27); background diabetic retinopathy (6)
Evidence codes: IDA direct assay; IEA electronic annotation; IEP expression pattern; IMP mutant phenotype

Associated genes (161):
- Ace: implicated via orthology, IEA based on ACE (Hsa)
- Ace2: implicated via orthology, IEA based on ACE2 (Hsa)
- Acp1: implicated via orthology, IEA based on ACP1 (Hsa)
- Adipoq: implicated via orthology, IEA based on ADIPOQ (Hsa) | marker via orthology, IEA based on ADIPOQ (Hsa)
- Adm: marker via orthology, IEA based on ADM (Hsa)
- Adrb3: implicated via orthology, IEA based on ADRB3 (Hsa)
- Ager: marker via orthology, IEA based on AGER (Hsa) | implicated via orthology, IEA based on AGER (Hsa) | marker, IEP PMID:23587252 | implicated, IDA PMID:23146804
- Agt: implicated, IMP PMID:21792177 | implicated via orthology, IEA based on AGT (Hsa)
- Akr1b1: marker, IEP PMID:8150024 | implicated via orthology, IEA based on AKR1B1 (Hsa) | implicated, IDA PMID:17003340
- Akr1b1-ps1: implicated via orthology, IEA based on AKR1B1 (Hsa)
- Akr1b1-ps2: implicated via orthology, IEA based on AKR1B1 (Hsa)
- Akr1b1-ps3 (aldo-keto reductase family 1, member B1 (aldose reductase), pseudogene 3): implicated via orthology, IEA based on AKR1B1 (Hsa)
- Akt1: marker, IEP PMID:31759996
- Aldh3b1 (aldehyde dehydrogenase 3 family, member B1): implicated via orthology, IEA based on aldh3b1 (Dre)
- Aldh3b2: implicated via orthology, IEA based on aldh3b1 (Dre)
- Aldh3b2l1: implicated via orthology, IEA based on aldh3b1 (Dre)
- Aldh3b3: implicated via orthology, IEA based on aldh3b1 (Dre)
- Ang: implicated via orthology, IEA based on ANG (Hsa)
- Ang2: implicated via orthology, IEA based on ANG (Hsa)
- Angpt1: implicated via orthology, IEA based on ANGPT1 (Hsa)
- Angpt2: marker, IEP PMID:16520919 | implicated, IDA PMID:16520919
- Aoc3: marker via orthology, IEA based on AOC3 (Hsa)
- Apoa4: marker via orthology, IEA based on APOA4 (Hsa)
- Apob: implicated via orthology, IEA based on APOB (Hsa)
- Apoc3 (apolipoprotein C3): marker via orthology, IEA based on APOC3 (Hsa)
- Apoe: implicated via orthology, IEA based on APOE (Hsa)
- Apoh: marker via orthology, IEA based on APOH (Hsa)
- Aqp4: implicated, IMP PMID:22449442
- Atg7: marker, IEP PMID:32272782
- Bdkrb1: marker, IEP PMID:18311190
- Bdnf: marker, IEP PMID:15331553
- Becn1 (beclin 1): marker, IEP PMID:32272782
- Casp3: marker, IEP PMID:19187597
- Casp9: marker via orthology, IEA based on CASP9 (Hsa)
- Cat: marker, IEP PMID:21314438
- Ccl2: marker, IEP PMID:23010641
- Ccl5: marker via orthology, IEA based on CCL5 (Hsa)
- Ccn2: marker, IEP PMID:19450451
- Cd34: marker, IEP PMID:31759996
- Cd59b: marker, IEP PMID:12453906
- Cdkal1: implicated via orthology, IEA based on CDKAL1 (Hsa)
- Cfb: implicated via orthology, IEA based on CFB (Hsa)
- Cfh: implicated via orthology, IEA based on CFH (Hsa)
- Cldn1: marker, IEP PMID:25685822
- Clu: implicated via orthology, IEA based on CLU (Hsa)
- Crp: marker via orthology, IEA based on CRP (Hsa)
- Cxcl10: marker via orthology, IEA based on CXCL10 (Hsa)
- Cxcl12 (C-X-C motif chemokine ligand 12): marker via orthology, IEA based on CXCL12 (Hsa)
- Cyba: marker, IEP PMID:19685553
- Dll4: marker via orthology, IEA based on DLL4 (Hsa)
- Edn1: marker, IEP PMID:20628425 | implicated via orthology, IEA based on EDN1 (Hsa)
- Egfr: marker via orthology, IEA based on EGFR (Hsa)
- Eln: implicated via orthology, IEA based on ELN (Hsa)
- Elovl4: marker, IEP PMID:24736612
- Eng: marker via orthology, IEA based on ENG (Hsa)
- Ep300: implicated, IMP PMID:21885871
- Epo: implicated via orthology, IEA based on EPO (Hsa)
- F13a1: marker via orthology, IEA based on F13A1 (Hsa)
- F3: marker via orthology, IEA based on F3 (Hsa)
- F7: marker via orthology, IEA based on F7 (Hsa)
- Fgf2: marker, IEP PMID:14975211 | marker via orthology, IEA based on FGF2 (Hsa)
- Flt1: implicated via orthology, IEA based on FLT1 (Hsa) | marker, IEP PMID:18174522
- Fuca1: marker, IEP PMID:10353622
- Gapdh: marker, IEP PMID:18852331
- Gc: marker via orthology, IEA based on GC (Hsa)
- Ggt1: marker via orthology, IEA based on GGT1 (Hsa)
- Gh1: implicated via orthology, IEA based on GH1 (Hsa)
- Glo1: implicated via orthology, IEA based on GLO1 (Hsa)
- Glul: marker, IEP PMID:34133251
- Gstm1: implicated via orthology, IEA based on GSTM1 (Hsa)
- Gstm2: implicated via orthology, IEA based on GSTM1 (Hsa)
- Gstt1: implicated via orthology, IEA based on GSTT1 (Hsa)
- H2-m10.6l: implicated via orthology, IEA based on HLA-B (Hsa)
- Hfe: implicated via orthology, IEA based on HFE (Hsa)
- Hgf: marker via orthology, IEA based on HGF (Hsa)
- Hif1a: implicated, IDA PMID:20515763 | marker, IEP PMID:22110070 | marker via orthology, IEA based on HIF1A (Hsa)
- Hras: implicated, IDA PMID:14988264
- Icam1: marker via orthology, IEA based on ICAM1 (Hsa) | marker, IEP PMID:25066112
- Igf1 (insulin-like growth factor 1): implicated via orthology, IEA based on IGF1 (Hsa) | marker via orthology, IEA based on IGF1 (Hsa)
- Igf1r: marker, IEP PMID:12781065
- Il10: marker via orthology, IEA based on IL10 (Hsa) | implicated via orthology, IEA based on IL10 (Hsa)
- Il18: marker via orthology, IEA based on IL18 (Hsa)
- Il1a: marker via orthology, IEA based on IL1A (Hsa)
- Il1b (interleukin 1 beta): marker via orthology, IEA based on IL1B (Hsa)
- Il6: marker via orthology, IEA based on IL6 (Hsa) | implicated via orthology, IEA based on IL6 (Hsa)
- Ins1: implicated via orthology, IEA based on INS (Hsa)
- Ins2: implicated via orthology, IEA based on INS (Hsa)
- Insr: implicated via orthology, IEA based on Insr (Mmu)
- Ireb2: implicated, IMP PMID:35275447
- Itga2: implicated via orthology, IEA based on ITGA2 (Hsa)
- Itga4: implicated, IMP PMID:19553613
- Itgam: marker, IEP PMID:33614447
- Itgb3: marker via orthology, IEA based on ITGB3 (Hsa)
- Kcnj10: marker, IEP PMID:22143324 | implicated, IDA PMID:21672350
- Kdm1a: marker via orthology, IEA based on KDM1A (Hsa) | marker, IEP PMID:23423566
- Keap1: marker, IEP PMID:23633659
- Lta: implicated via orthology, IEA based on LTA (Hsa)
- Mesp1: marker via orthology, IEA based on MESP1 (Hsa)
- Mfn2: marker, IEP PMID:28487236
- Mir126b: implicated, IDA PMID:33416109 | marker, IEP PMID:33416109
- Mir21: marker, IEP PMID:31759996
- Mir320a: marker via orthology, IEA based on MIR320A (Hsa)
- Mir499a: marker, IEP PMID:32160960
- Mmp2: marker via orthology, IEA based on MMP2 (Hsa)
- Mmp9: marker via orthology, IEA based on MMP9 (Hsa) | implicated via orthology, IEA based on MMP9 (Hsa)
- Mthfr: implicated via orthology, IEA based on MTHFR (Hsa)
- Mysm1: implicated via orthology, IEA based on MYSM1 (Hsa)
- Nfe2l2: implicated, IDA PMID:23633659
- Ngf: implicated, IMP PMID:24030532 | marker via orthology, IEA based on NGF (Hsa)
- Nos1 (nitric oxide synthase 1): marker, IEP PMID:17545029
- Nos3: marker, IEP PMID:23059402 | implicated via orthology, IEA based on NOS3 (Hsa) | implicated, IDA PMID:18840783
- Nppa: marker via orthology, IEA based on NPPA (Hsa)
- Npr3: marker, IEP PMID:15789000
- Nr3c1: marker, IEP PMID:37904673
- Nutf2: marker via orthology, IEA based on NUTF2 (Hsa) | implicated, IDA PMID:19404486
- Ocln: marker, IEP PMID:25685822
- Pdx1: implicated via orthology, IEA based on pdx1 (Dre)
- Pf4: marker, IEP PMID:23352833
- Pgf: marker, IEP PMID:21408222
- Pik3cg (phosphatidylinositol-4,5-bisphosphate 3-kinase, catalytic subunit gamma): marker, IEP PMID:31759996
- Plk4: marker, IEP PMID:33416109
- Pon1: marker via orthology, IEA based on PON1 (Hsa) | implicated via orthology, IEA based on PON1 (Hsa)
- Ppargc1a: implicated, IDA PMID:20566666 | marker, IEP PMID:22003111
- Pten: marker, IEP PMID:31759996
- Rbp4: marker via orthology, IEA based on RBP4 (Hsa)
- Retn: marker via orthology, IEA based on RETN (Hsa)
- Robo1: marker, IEP PMID:28973045
- RT1-A1: implicated via orthology, IEA based on HLA-B (Hsa)
- RT1-A2: implicated via orthology, IEA based on HLA-B (Hsa)
- RT1-B: implicated via orthology, IEA based on HLA-DQB1 (Hsa)
- RT1-Bb: implicated via orthology, IEA based on HLA-DQB1 (Hsa)
- RT1-CE1: implicated via orthology, IEA based on HLA-B (Hsa)
- RT1-CE11: implicated via orthology, IEA based on HLA-B (Hsa)
- RT1-CE14 (RT1 class I, locus CE14): implicated via orthology, IEA based on HLA-B (Hsa)
- RT1-CE16 (RT1 class I, locus CE16): implicated via orthology, IEA based on HLA-B (Hsa)
- RT1-CE2: implicated via orthology, IEA based on HLA-B (Hsa)
- RT1-Db1: implicated via orthology, IEA based on HLA-DRB1 (Hsa)
- RT1-Db2: implicated via orthology, IEA based on HLA-DRB1 (Hsa)
- RT1-M10-ps4: implicated via orthology, IEA based on HLA-B (Hsa)
- RT1-M2: implicated via orthology, IEA based on HLA-B (Hsa)
- RT1-S3: implicated via orthology, IEA based on HLA-B (Hsa)
- Serpina4: marker via orthology, IEA based on SERPINA4 (Hsa)
- Serpine1: implicated via orthology, IEA based on SERPINE1 (Hsa)
- Serpinf1: marker via orthology, IEA based on SERPINF1 (Hsa) | marker, IEP PMID:16054135
- Sgf29: implicated via orthology, IEA based on SGF29 (Hsa)
- Slit2: marker, IEP PMID:28973045
- Sod1: implicated via orthology, IEA based on SOD1 (Hsa)
- Sod3: implicated via orthology, IEA based on SOD3 (Hsa)
- Thbs1: marker, IEP PMID:17117553
- Timm44: marker, IEP PMID:22003103
- Tlr4 (toll-like receptor 4): implicated via orthology, IEA based on TLR4 (Hsa)
- Tnf: implicated via orthology, IEA based on TNF (Hsa) | marker via orthology, IEA based on TNF (Hsa)
- Uts2: marker via orthology, IEA based on UTS2 (Hsa)
- Vcam1: marker via orthology, IEA based on VCAM1 (Hsa)
- Vdr: implicated via orthology, IEA based on VDR (Hsa)
- Vegfa: marker, IEP PMID:31759996 | implicated via orthology, IEA based on VEGFA (Hsa)
- Vps26a: implicated via orthology, IEA based on VPS26A (Hsa)
- Vtn: marker via orthology, IEA based on VTN (Hsa) | marker, IEP PMID:8804356
- Vwf: marker via orthology, IEA based on VWF (Hsa)
- Wfs1: implicated via orthology, IEA based on WFS1 (Hsa)
- Xrcc1: implicated via orthology, IEA based on XRCC1 (Hsa)

Further genes annotated to more specific terms (18):
Coro1c, Calu, Col6a3, Bcor, Ccn1, Cald1, Pdgfrb, Ptpn1, Il6r, Pdgfb, Pparg, Srsf6, Enpp2, A2m, Ccl12, Map3k8, Col5a2, Mir423
